# Rifampin

Organism: Homo sapiens
Source: Enrichr library MAGMA Drugs and Diseases
Set type: genes mapped to variants associated with a trait
Resource: https://github.com/nybell/drugsets/tree/main/DATA/GENESETS

Genes (21):
ABCB1, AGBL4, AR, CUX2, CYP1A2, CYP1B1, CYP2B6, CYP2C19, CYP2C8, CYP2C9, CYP2D6, CYP3A4, CYP3A5, GSTP1, NOS2, NR1I2, RIPOR2, SLCO1A2, SLCO1B1, SLCO1B3, TNF
